Organism: Homo sapiens
Source: Harmonizome dataset TISSUES Experimental Tissue Protein Expression Evidence Scores
Set type: tissue
Association: protein-tissue associations by integrating evidence from experimental studies
Measurement: association by data aggregation

Genes (1482):
MAP1A, MAP1B, DDI1, DST, NRIP1, NUMA1, CYRIB, GPI, BSN, HAUS8, NHERF4, USF2, NCF1, AHNAK, PPP1R16B, AHNAK2, MYH9, MYO5C, FASN, CLTCL1, SYTL2, NEFM, INA, CLTC, DMXL2,
TTR, CALM2, SLC17A7, GBX2, SRCIN1, GDI1, MOBP, EEF1A1, EEF1A2, H1-4, TPI1, TSPYL1, YWHAH, YWHAE, TF, IFNB1, MAP6, ENO2, CLDND1, COX6A1, MBP, EEA1, HSPG2, RPL4, SCD,
HSPA1A, PTGIR, FTH1, FLNA, TUBB, PSAP, MYF5, MYF6, MYOD1, ATP5PD, ATP5F1B, ATP5F1D, FUS, OMG, PRNP, PTGDS, ACTB, UBB, UBC, ARL6IP1, UBR4, DLG4, PYGB, APLP1, NEFL,
NRGN, GPRC5B, TOMM20, CNTN2, ABCA2, SPTB, ATP1A3, DPYSL2, HSP90B1, SLC35B2, MX2, MX1, PLP1, PCDH9, RPL32, SDF4, ATP1B2, ATP1B1, RPL13A, LRPPRC, RAB3A, GFAP, MT-ATP8, CLU, HTT,
NPM1, PTMAP7, RPL41, SEPTIN3, PTMS, CRYAB, LDHB, NDRG2, NUCLEOLIN, SLC22A17, USH1C, NDUFS5, EEF2, SYNJ1, SYNJ2, MRFAP1, MEG3, ARF3, CKB, HSP90AB1, STXBP1, STXBP2, RPL10, SPARCL1, MYOG,
GABARAPL3, S100B, PCSK1N, MYO18A, TUBA4A, CST3, HSP90AA1, HSPA8, FOXC1, TMSB4XP4, KIF5A, RPL21, SLC1A2, STMN1, PEA15, ALDOC, ABAT, KRTAP2-2, VMP1, NR1D1, CALM3, CALM1, PTPN11, CAMKK2, RPL36AL,
CHMP5, PECR, ATP5F1C, RAB3GAP2, PSMB6, PSMB4, PSMB2, VPS13A, VPS13C, BEX5, BEX4, BEX2, BEX1, SNAP91, RALBP1, PPP3CA, PPP3CB, RPL12, MTCH1, SYT1, SYT4, SYT5, SYP, DRC7, ODAD4,
ENO1, GHITM, VGF, MAP1S, RPL18A, EPB41L1, EPB41L3, EPB41L2, BOK, PPT1, OPALIN, SHANK1, DYNC1I2, MGP, RSRC2, GABBR1, NLGN2, NUCKS1, XRCC5, XRCC6, FTL, ACACA, ACACB, BACC1, CYFIP2,
SPRYD3, KLHDC3, CPLX2, HLA-B, ACTN2, BEX3, ACTN4, EZR, GDI2, ADGRL1, FAIM2, COX5A, COX5B, TMEM258, TRMT112, MPC2, PDXK, RTN1, MEAF6, NPTXR, HPCA, NKX6-2, TUBA1C, TUBA1B, TUBA1A,
EEIG1, AIF1, STOM, CALR, CYP2D6, PFN2, TRIM2, DCXR, CYTH2, THRA, FLRT2, ARCN1, TLE5, HSPA4L, MOG, RGS4, CDK2AP1, TMEM242, DDA1, MARCHF10, CKMT1B, SMARCC2, BLOC1S1, SLC38A2, YBX1,
STIP1, VSNL1, SCN1B, UBA52, HNRNPA0, HNRNPA1, HSPD1, CTSB, CTSD, UBA6, PDP1, UBA1, PHF23, GLUL, SCD5, NRCAM, USP11, FXR1, RHBDD2, KLC2, TSPYL4, TSPYL2, VWF, C18orf32, NUDC,
STRAP, CNBP, AGAP4, BASP1, YWHAQ, YWHAB, YWHAG, LRRC4, PLD3, RPSA2, PPIG, PPIA, FGF1, LLPH, NAA50, CFDP1, TSR2, DCTN3, DCTN1, RPS4Y1, RAN, HNRNPR, C1QBP, HNRNPL, ABCB1,
GOLGB1, SNRNP200, GADD45A, GADD45B, MAP2, MAP7, MAP4, CAMLG, SERPINI1, MAPT, HK1, AARS1, SIRPA, TRAPPC1, ECRG4, UBTF, CDCA3, KLK6, COPS5, SST, SSB, DYNLL1, DYNLL2, EGR1, DNASE1L1,
SNORD1C, WBP2, WBP1, PLLP, MORF4, SNCG, SNCB, RTRAF, DNPEP, NSA2, DDX24, BAP1, ZCCHC17, CAPZA2, RPL37A, AP2B1, VTI1B, OCIAD1, SH3GLB2, CHI3L1, FOS, SOD2, SOD1, HCFC1R1, MAPK9,
SERPINA3, ANP32B, ANP32CP, ANP32A, NEDD8, SHISA4, RAB5C, RAB5B, COX6C, TMEM130, RABAC1, RPS26, RPS27, RPS24, RPS25, RPS23, RPS20, RPS21, RPS28, RPS29, TMBIM6, KIF3C, KIF3A, TMSB4X, APBB1,
WDR7, SNX32, NREP, ATP6V1E1, PEBP1, CBX6, SNURF, PGK1, PRAF2, PCMT1, SLAIN1, OS9, ARPP19, HNRNPU, TMED9, HNRNPK, HNRNPM, HNRNPC, HNRNPD, H4C5, HIPK2, GARS1, SERINC1, SERINC3, PINK1,
CAMTA2, OTUB1, CNTNAP1, HMGCS1, OAZ2, OAZ1, URI1, RPL8, RPL9, RPL6, RPL5, RPL3, ACO2, ITM2C, UGT8, RPL7, BRWD1, CAMK2A, KIF21A, TAGLN3, ITM2B, JAKMIP1, VPS52, RTBDN, EPRS1,
EDF1, FIS1, PCP4, QDPR, LAPTM4A, AQP4, ETNPPL, RACK1, BSCL2, UBQLN1, TNR, UBL5, SV2A, SV2B, ARNT2, DRC8, TESPA1, PRKCSH, MT2A, PSMD4, PSMD7, PSMD1, DKK3, RABGGTB, HDAC2,
CTNNA2, CERS2, MAN1A2, SYN1, UBE2L3, ZC3H13, ZC3H18, GRIN1, DHX9, GRINA, B2M, LRPAP1, PNN, RFPL1, APP, PMS2P5, TXNIP, CLIC4, SECISBP2L, SBDS, AP2A1, BRD7, BRD2, CFAP36, AKIRIN1,
SRRM2, OGFRL1, DYNC1LI2, PKD1, PRKACG, PRKACB, OGDH, PEG10, H3-3B, H3-3A, RAP1B, BIN1, KASH5, ATP6V0A1, ATP5F1A, CITED2, LLGL1, LMNA, MARCKS, NACAD, SPTBN1, CHMP2A, UBE2D3, APOD, APOE,
PREPL, PTPRZ1, LGALS3BP, CCSAP, CCDC3, CHN1, SARNP, PITPNB, LMNB2, MRPS28, MRPS22, PMP2, TTYH1, TTYH2, TTYH3, ERMN, ATP5PF, ATP5ME, ATP5PO, ME2, ATP5F1E, NHERF2, CPE, KRT10, MIA3,
CMTM2, CMTM1, CMTM5, ALDH1L1, GNG3, SMARCE1, SPATA33, ARHGAP45, B4GALT5, ZMYND11, HSPB1, TAF7, HDLBP, ARFGEF2, ARFGEF3, KARS1, ATP5IF1, TMEM54, SNN, MGST1, CFAP95, DMTN, MCF2, PRPF8, PIP4K2B,
TMSB10, BABAM1, AGRN, MYL12B, NAP1L1, NAP1L2, NAP1L3, NAP1L5, CANX, RAPGEF4, TYRO3, ANKRD36, AK1, TBCB, TBCA, ENDOD1, SKP1, SUN2, SEC11C, USP22, NSG2, ERP29, ARHGEF9, ARHGEF2, DDX5,
DDX1, SCN3B, HLA-E, AMER2, IPO5, NRBP1, PAQR8, PAQR6, CARNS1, RAD21, SHTN1, AP1S2, ARMCX3, ATP5MF, SF1, PAFAH1B1, PAFAH1B2, CERCAM, NAE1, JUN, ZNF532, PURA, GSK3A, RNF220, HSP90AB2P,
FGF17, KCNJ10, TMX4, DAZAP2, EXOC6B, MRFAP1L1, OGA, PKM, H3-4, ATP6V0B, ATP6V0C, LAMP2, LAMP1, PARP1, EIF3C, BCAS2, BCAS1, CD81, BNIP3L, LIMK1, PIK3R1, NCAM1, NCAM2, REEP2, ARL6IP5,
MAPK8IP1, MAPK8IP2, MAPK8IP3, LONP1, PRKAR1A, SAR1B, PLEKHH1, TKT, DNAJB2, NDFIP1, CELSR2, UQCRH, PTPN5, BTF3, CCNI, CAPZB, GABRG2, AHSA1, TOMM7, HMGB1, ENHO, KRABD3, KIF18B, EIF3H, EIF3L,
EIF3A, DNAJB1, PADI2, ATP6V1C1, INPP5K, RBM8A, CBR1, ANXA6, HTN3, HEPACAM, NXF1, RPL35A, THY1, CAMK2N1, HYOU1, GATM, GNB1, SS18L2, UCHL1, FAM171B, FLNB, FLNC, LETM1, LANCL1, NPEPPS,
RAB7A, HNRNPH1, HNRNPH3, HNRNPH2, HNRNPUL2, PAIP2, FOXG1, SLC35E3, HOXD11, DDAH1, KIF1A, KIF1B, DEFB125, CACNG7, SLC25A23, TMEM87A, MAP4K4, GPD2, NEFH, EIF4EBP2, PSAT1, PXK, EEF1B2, CLASP2, CLASP1,
IQSEC1, GPRASP1, GIT1, SPARC, DBNDD2, BMERB1, CIRBP, DBI, PPP5C, PRDX2, PRDX1, CSNK2B, FXYD6, FXYD1, RBP3, RCN2, RHOC, RHOB, RHOA, ZNF483, NCS1, NPR3, GRM3, NR2F1, HSPE1,
TPH1, NABP2, LRTM1, SET, SETD3, MAST3, RNASE1, RPL37, RPL31, DGKZ, GADD45GIP1, ENC1, VEGFB, FLOT1, ANK2, NDUFB9, NDUFB8, ANKRD40, KANSL1, CDK5R1, RBM39, TP53INP2, SH3GL3, SH3GL2, UGGT1,
P4HB, GABARAP, MANF, CIZ1, RPH3A, TNFSF4, TPPP, MYL6, STK31, PLAAT3, PEG3, MAP2K1, DEMA1, TCEAL3, TCEAL2, TCEAL7, TCEAL5, TCEAL4, CDR1, SYNGR1, LUZP6, GOLIM4, ATP2A2, GAP43, FBXL16,
GRP, RETREG2, ATP1A2, ATP1A1, MLF2, RAC1, VCL, VCP, TUBG1, CLCN3, CLCN4, DNAJA2, DNAJA1, DNAJA4, MRPL20, NPTX1, LGALS3, TAX1BP1, MTURN, RASSF2, CAP1, TTC1, MPZ, CYRIA, ZFP36L2,
IL6ST, PPP1R7, CAMSAP2, LIMD2, CDK16, B3GNT6, DAAM2, GNAS, GET3, PLEKHM2, UBE2O, ROGDI, SLC44A1, SLC44A2, MSI2, ACTR2, NAPB, NAPA, LARP1, LARP6, S100A9, EIF1, S100A1, PMS2P1, BRI3BP,
IFI6, RPS3A, LGI3, GNPTG, ENSA, PLK2, MAGED1, NDUFV2, SGTB, TRIM44, PFDN1, PFDN2, PFDN5, PDE4DIP, HMGN2, CHL1, CRIP2, PSME3IP1, MDM2, CD63, CIT, MTA1, POLR3GL, WSB2, SPP1,
RAB2A, CA11, CD74, KIAA0930, ARPP21, TPM4, TPM3, PNRC2, GNAO1, GAPDH, SLC3A2, FSCN1, VARS1, EIF4G2, USP54, CACNB3, CACNB1, ZNF518B, RPL38, RPL39, RPL34, RPL35, RPL30, ATF4, B3GALT2,
BHLHE40, BSG, SARS1, TSC22D1, PPP1R8, IARS1, COXFA4, NDUFA5, NDUFA3, NDUFA1, NDUFA8, ASMT, EIF5, MEA1, CSE1L, PSIP1, MTHFD1L, SCAF8, COA3, ALYREF, MOAP1, VAMP1, VAMP2, HSPH1, PLEKHB1,
PLEKHB2, FBXO7, WASF1, WASF3, YWHAZ, HECTD4, PLXNB1, SIRT2, MFAP1, SNAP25, CCT2, CCT3, MIR9-1HG, ATN1, TOB1, RPL27A, FABP7, FABP5, PGAM1, GABRA1, GRIA2, DOCK3, SELENOW, EML6, CNN3,
OLFM1, BCL7B, APEX1, RPP38, NSMF, NNT, HEXIM1, DENND5A, TNC, CHGB, PNISR, AP3D1, CLPTM1, CDC42, VEZF1, NUDT3, NUDT4, MEF2C, RPLP2, RPLP0, PHF24, KTN1, ARHGAP35, TTN, PJA2,
DDR1, CRMP1, UNC13A, NUP210L, HADHA, FAM3C, AADACL2, LMO3, GJB1, PSMC1, PSMC2, MARCHF6, LUC7L3, LUC7L2, NME1, PID1, MATR3, VSTM2A, PDZD9, WTAP, VXN, NRAS, PPP1R1B, NF1, MICALL1,
RNPS1, SLIRP, DYNC1H1, PZP, DDN, LAMC3, LAMC1, MTSS2, MDH2, MDH1, AKT3, PNMA1, PNMA2, SRP14, RUNDC3A, C17orf58, DPEP1, MAP7D1, G3BP2, GABBR2, SOX10, CAPNS1, C11orf58, QKI, SLC25A3,
RTN4, KPNB1, RTN3, RAMAC, ATXN7L3, RAB13, RAB1A, MYRF, PCDHB6, NBEA, EHD3, GLUD2, GLUD1, PDIA3, MUC2, DNASE1L3, ZEB2, SPMIP2, FIP1L1, DDX42, PPP1R9B, NANOS1, PRICKLE1, SMAP2, ADO,
JUNB, H2AC12, MOCS2, CELF5, CELF2, ERG28, CD14, DDB1, MADD, CHAMP1, SCN2A, ACTG1, SNORA29, CUTA, HPCAL4, LDOC1, PPP3R1, SCG5, SCG3, SCG2, BYSL, BNIP3, AKAP12, TERF2IP, LCE1D,
CARD14, SLC6A1, FMNL2, FMNL1, MAPRE3, SEPTIN5, SEPTIN4, SEPTIN7, SEPTIN2, YARS1, SARAF, ST13, SPOCK2, SPOCK3, CSRP1, ATP6V1F, ATP6V1A, PDE6H, ALB, NFE2L1, SRMS, MLLT11, CD99, SOX9, SOX2,
SOX4, INHBB, NCALD, GOLGA7, ENPP2, DNM1, TRAP1, RAD23A, LDHA, CFL2, CFL1, CAMKV, COX4I1, ATP6V0E2, UQCRC1, GJA1, TMEM14B, ZMAT2, HABP4, NDRG1, NDRG3, NDRG4, SRSF5, SRSF6, CLNS1A,
SRI, NTRK2, SAP18, NHP2, TMA7, AKAP1, PCLO, DNAJC6, DNAJC7, SORT1, NRN1, RNF157, ATP6V1B2, GUK1, ATP5MG, TAOK1, ARHGDIA, HBA2, ZNF91, RPL36A, C1orf216, NDUFS1, NDUFS3, NDUFS7, ATP9A,
CLTA, TMEM59L, AAK1, NCAN, SULT4A1, HINT1, IFITM2, U2AF1, COX7A1, MTHFD1, TRIO, FEZ1, ATP6AP1, ATP6AP2, ACOT7, RBBP7, RBBP4, NARS1, TENT4A, PPP2R5B, COX7C, ASPHD1, GNAI2, PCDHB14, RPS13,
RPS12, RPS11, RPS17, RPS16, RPS15, RPS14, RPS19, RPS18, RRAGA, PTPRS, PTPRN, EIF4A2, PCDHB13, SLC25A12, COX6B1, RAB11A, RAB11B, IRF7, RDX, DHCR24, PARK7, HPRT1, VIM, AP2M1, AGL,
AGT, MAL, CSDE1, ARF1, RAB11FIP3, CLIP3, PAK1, PAK3, SUB1, SMARCA5, CUL2, TMSB4XP8, PTP4A2, PA2G4, POLR2E, POLR2A, POLR2K, POLR2J, ZIC3, ACP1, HLA-DRA, MIR1244-1, ENY2, CDK4, CDK5,
CDK9, PRKCB, PRKCG, PRKCZ, KCNAB2, RPL14, RPL15, TOMM34, RPL17, RPL11, RPL13, RPL18, RPL19, RABEP1, MORF4L2, NSF, F8A2, BRSK1, BTBD8, SYVN1, ANLN, TPTE, L1CAM, PPP2R1A, NDUFC2,
MIF, ADAR, SF3A1, SNCA, RANBP1, HDGFL3, SLC9A6, C12orf57, A2M, PRRT2, FAU, HNRNPA2B1, PCBP1, SEMA3B, TRIR, MYO6, TUBB2A, TUBB2B, TCF25, LENG8, ATP5PB, GABARAPL1, GABARAPL2, CDK5R2, CLSTN1,
CLSTN3, ATP2B1, ATP2B2, PABPC1, IDS, SORL1, ID2, SERBP1, PHLDB1, ELOB, ELOC, MON1A, PPM1B, C3, SEPTIN11, AP3B1, AP3B2, SPAG7, PPP1CB, PPP1CA, SRP9, NUCB1, PPP2CB, PTN, NGRN,
ARPC3, CASKIN1, LAP3, CDC50A, HIVEP2, PGRMC1, STARD7, DDX17, HSBP1, PABPC1L2A, COPA, H2AC21, SFPQ, WBP11, COX8A, PMP22, ZNF358, ARL8B, ARL8A, CNTN1, CCDC47, FAM107A, FIBP, RNF187, SYT11,
ATP6V1G2, NDN, RTL8C, GPM6A, GPM6B, RPS27A, TAF13, TAF10, TAF15, LAMA1, LAMA2, LAMA5, F3, BAALC, DYNLRB1, ABR, ST6GALNAC6, LMTK1, MAP6D1, NCDN, BHLHE41, LY6E, IFTAP, CYC1, SCAMP5,
TSPAN3, TSPAN7, RASD1, DSTN, GOLM1, NNAT, RAB3C, HSPA2, HSPA5, HSPA4, HSPA9, PPP2R2C, HNRNPDL, SLC48A1, ZNF609, RPS4X, SLC25A6, SLC25A4, KIF5B, KIF5C, IARS2, USP48, TPRG1L, RPS7, RPS6,
RPS5, RPS3, RPS2, VDAC1, RPS9, RPS8, RPSA, RPL29, RPL28, RPL24, RPL27, RPL26, RPL23, RPL22, TRIM37, TPP2, ATCAY, SEM1, HIP1R, GTF2I, SLC1A3, SF3B2, CNIH2, ADD1, STX1A,
STX1B, DPP7, IK, NDUFB10, GOT2, GOT1, STMN4, STMN3, STMN2, BCAN, ELOVL5, TECR, DUSP7, DUSP1, DUSP3, CNP, SEMA4A, SUMO3, ACTA2, PDS5B, KIFBP, HTRA1, SPCS2, RCVRN, LDB1,
TPT1, CADM3, SATB1, PIP5K1C, PITHD1, APLP2, AHCYL1, STUB1, PRRC2C, PRRC2B, PRRC2A, CLDN11, C1GALT1, FKBP8, C9orf78, AK5, GPX4, SPTAN1, YPEL5, EIF4H, EIF4B, PI4KA, SND1, RPL10A, USP7,
BLCAP, LINGO1, MYO5A, COA8, HTATSF1, STATH, MT3, ALDOA, TMOD2, BTBD1, GNGT1, NFIX, RPL17P9, TSPAN13, PPA1, MXRA7, RSF1, PCBP4, AKR1B1, PFKM, LAPTM4B, S100A10, GRTP1, H3-5, CHN2,
HSPB8, TMEM59, ACLY, CHCHD2P9, ZFP36, AMPD2, RBFOX2, NDUFB4, LGALS1, HMGN3, ISCU, SERPINF1, MYL6B, RPLP1, NME7, NME2, PGAM4, JUND, RPS15A, C1orf56, SPOCK1, RETSAT, COX7A2, ZBTB18, APMAP,
ZIC1, PLEKHA7, REC114, BPHL, NFKBIA, CADM1, SPON2

Gene list: forebrain
The anterior of the three primary divisions of the developing vertebrate brain or the corresponding part of the adult brain that includes especially the cerebral hemispheres, the thalamus, and the hypothalamus and that especially in higher vertebrates is the main control center for sensory and associative information processing, visceral functions, and voluntary motor functions. (BRENDA Tissue and Enzyme Source Ontology, BTO_0000478)
